# Galloway-Mowat syndrome 5

Organism: Saccharomyces cerevisiae S288C
Source: Alliance of Genome Resources disease annotations
Evidence codes: IEA electronic annotation

A Galloway-Mowat syndrome that has material basis in homozygous mutation in the TPRKB gene on chromosome 2p13.

Associated genes (1):
- CGI121 (Cgi121p): implicated via orthology, IEA based on TPRKB (Hsa)

Identifier: DOID:0080247
Synonyms: GAMOS5; TPRKB-RELATED DISORDER
Parent terms: is a Galloway-Mowat syndrome
